# immunodeficiency 28

Organism: Homo sapiens
Source: Alliance of Genome Resources disease annotations
Evidence codes: IAGP association of genotype and phenotype

A primary immunodeficiency disease characterized by increased susceptibility to mycobacterial disease, high levels of IFNG in the plasma, and absence of cellular response to IFNG that has material basis in homozygous or compound heterozygous mutation in the IFNGR2 gene on chromosome 21q22.11.

Associated genes (1):
- IFNGR2 (interferon gamma receptor 2): implicated, IAGP

Identifier: DOID:0111995
Synonyms: IFNGR2 deficiency; IMD28; immunodeficiency 28, mycobacteriosis; immunodeficiency 28, mycobacteriosis, autosomal recessive; Mendelian susceptibility to mycobacterial diseases due to complete IFNgammaR2 deficiency; Mendelian susceptibility to mycobacterial diseases due to complete interferon gamma receptor 2 deficiency
Parent terms: is a autosomal recessive disease; is a primary immunodeficiency disease
